regulation of atrial cardiac muscle cell membrane depolarization (GO:0060371)
Homo sapiens, miEAA, GO Annotations indirect mature

microRNAs (80):
hsa-miR-3685, hsa-miR-5787, hsa-miR-6727-3p, hsa-miR-4505, hsa-miR-4755-3p, hsa-miR-4309, hsa-miR-4279, hsa-miR-4534, hsa-miR-3124-3p, hsa-miR-4746-3p, hsa-miR-136-3p, hsa-miR-26b-5p, hsa-miR-6895-3p, hsa-miR-4701-3p, hsa-miR-6086, hsa-miR-455-3p, hsa-miR-8082, hsa-miR-6748-3p, hsa-miR-5571-3p, hsa-miR-335-5p, hsa-miR-6776-5p, hsa-miR-210-3p, hsa-miR-2467-3p, hsa-miR-6499-3p, hsa-miR-6511a-5p,
hsa-miR-6088, hsa-miR-6817-3p, hsa-miR-7110-3p, hsa-miR-1976, hsa-miR-4421, hsa-miR-5589-5p, hsa-miR-5699-3p, hsa-miR-4795-5p, hsa-miR-1262, hsa-miR-6873-3p, hsa-miR-6778-3p, hsa-miR-186-3p, hsa-miR-6846-3p, hsa-miR-4294, hsa-miR-4708-3p, hsa-miR-1296-3p, hsa-miR-6752-3p, hsa-miR-4708-5p, hsa-miR-4640-3p, hsa-miR-384, hsa-miR-6747-3p, hsa-miR-1827, hsa-miR-7975, hsa-miR-143-3p, hsa-miR-889-5p,
hsa-miR-8055, hsa-miR-150-5p, hsa-miR-1289, hsa-miR-5585-3p, hsa-miR-6760-5p, hsa-miR-4430, hsa-miR-4489, hsa-miR-1228-3p, hsa-miR-296-3p, hsa-miR-4283, hsa-miR-4632-3p, hsa-miR-6785-3p, hsa-miR-6516-5p, hsa-miR-3151-5p, hsa-miR-6736-5p, hsa-miR-3198, hsa-miR-6810-3p, hsa-miR-1910-3p, hsa-miR-4770, hsa-miR-4257, hsa-miR-129-5p, hsa-miR-377-5p, hsa-miR-6514-5p, hsa-miR-4537, hsa-miR-3652,
hsa-miR-6801-3p, hsa-miR-4722-3p, hsa-miR-192-5p, hsa-miR-6842-3p, hsa-miR-185-3p
